# GOBP_REGULATION_OF_TRIGLYCERIDE_METABOLIC_PROCESS

Organism: Mus musculus
Source: MSigDB 2026.2.Mm, GO biological process

regulation of triglyceride metabolic process

Members (57):
Slc27a1 Pak4 Ctdnep1 Cdk8 Plin5 Apoc1 Gnb3 Ccnc Gpld1 Tbl1xr1 Apoa4 Sirt1 Fgf21 Daglb Thrb Dgat2 Pnpla2 Cideb Gpam Nr1h4 Esr1 Mboat7 Rgn Abhd5 Tcf7l2
Ces1g Srebf1 Atg14 Apoh Nr1h3 Apoc3 Cd36 Apoa5 C3 Cidec Dgat1 Thrsp Ppp1ca Sik1 Lmf1 Sorl1 Pank2 Apoe Scarb1 Apobec1 Tmx1 Mfsd2a Plin1 Serpina12 Pik3cg
Ldlr Kat5 Nr1h2 Apoc2 Acsl5 Prkaca Cnep1r1

Exact source: GO:0090207
